Phenotype: abnormal pulmonary circulation
Species: Mus musculus
Database: Mouse Genome Informatics, Mammalian Phenotype annotations of single-gene genotypes
Description: any anomaly in the circulation of blood through the lungs
Identifier: MP:0002295
Synonyms: abnormal respiratory circulation; pulmonary circulation abnormalities; respiratory circulation abnormalities
Parent terms: is a abnormal blood circulation; is a abnormal respiratory system physiology
Child terms with annotated genes: lung hemorrhage (52); hemothorax (10); pulmonary hyperemia (2); pulmonary embolism (1)

Genes whose perturbation gives this phenotype (7):
- Fbln5 (fibulin 5): Fbln5<tm1Eno>/Fbln5<tm1Eno> PMID:11805834; Fbln5<tm1Krc>/Fbln5<tm1Krc> PMID:11805835
- Fgf10 (fibroblast growth factor 10): Fgf10<tm1Ska>/Fgf10<tm1Ska> PMID:16687131
- Fgfr2 (fibroblast growth factor receptor 2): Fgfr2<tm3Dsn>/Fgfr2<tm3Dsn> PMID:16687131
- Gba1 (glucosylceramidase beta 1): Gba1<tm2Ggb>/Gba1<tm2Ggb> PMID:14578207; Gba1<tm2Ggb>/Gba1<tm1Nsb> PMID:14578207; Gba1<tm3Ggb>/Gba1<tm3Ggb> PMID:14578207; 3 more
- Gsn (gelsolin): Gsn<tm1Djk>/Gsn<tm1Djk> PMID:12654637
- Nkx2-1 (NK2 homeobox 1): Nkx2-1<tm1Shk>/Nkx2-1<tm1Shk> PMID:10208743
- Npr1 (natriuretic peptide receptor 1): Npr1<tm1Mae>/Npr1<tm1Mae> PMID:9405681

Further genes annotated to more specific terms (62):
- Abca1 (ATP-binding cassette, sub-family A member 1)
- Abca3 (ATP-binding cassette, sub-family A member 3)
- Ace2 (angiotensin converting enzyme 2)
- Adm (adrenomedullin)
- Aggf1 (angiogenic factor with G patch and FHA domains 1)
- Alpl (alkaline phosphatase, liver/bone/kidney)
- Ap3b1 (adaptor-related protein complex 3, beta 1 subunit)
- Ash1l (ASH1 like histone lysine methyltransferase)
- Atox1 (antioxidant 1 copper chaperone)
- Atp7a (ATPase, copper transporting, alpha polypeptide)
- Carm1 (coactivator-associated arginine methyltransferase 1)
- Cav1 (caveolin 1, caveolae protein)
- Chd2 (chromodomain helicase DNA binding protein 2)
- Col1a1 (collagen, type I, alpha 1)
- Crhr1 (corticotropin releasing hormone receptor 1)
- Cxadr (coxsackie virus and adenovirus receptor)
- Dpp4 (dipeptidylpeptidase 4)
- Epha3 (Eph receptor A3)
- Erg (ETS transcription factor)
- F13a1 (coagulation factor XIII, A1 subunit)
- Fbn1 (fibrillin 1)
- Foxf1 (forkhead box F1)
- Git1 (GIT ArfGAP 1)
- Gpr4 (G protein-coupled receptor 4)
- Grin1 (glutamate receptor, ionotropic, NMDA1 (zeta 1))
- Heg1 (heart development protein with EGF-like domains 1)
- hle
- Hopx (HOP homeobox)
- Hspa5 (heat shock protein family A (Hsp70) member 5)
- Hspg2 (perlecan (heparan sulfate proteoglycan 2))
- Inpp5d (inositol polyphosphate-5-phosphatase D)
- Lmf1 (lipase maturation factor 1)
- Lox (lysyl oxidase)
- Lpar4 (lysophosphatidic acid receptor 4)
- Lpcat1 (lysophosphatidylcholine acyltransferase 1)
- Lyz2 (lysozyme 2)
- Man1a2 (mannosidase, alpha, class 1A, member 2)
- Mmp10 (matrix metallopeptidase 10)
- Mmut (methylmalonyl-Coenzyme A mutase)
- Mrtfb (myocardin related transcription factor B)
- Nfe2l2 (nuclear factor, erythroid derived 2, like 2)
- Nos3 (nitric oxide synthase 3, endothelial cell)
- Ntf3 (neurotrophin 3)
- Ntrk3 (neurotrophic tyrosine kinase, receptor, type 3)
- Pdgfa (platelet derived growth factor, alpha)
- Plat (plasminogen activator, tissue)
- Prdx6 (peroxiredoxin 6)
- Psen2 (presenilin 2)
- Ptger4 (prostaglandin E receptor 4 (subtype EP4))
- Rbpms (RNA binding protein gene with multiple splicing)
- Relb (Relb proto-oncogene, NFKB subunit)
- Rspo2 (R-spondin 2)
- Scg5 (secretogranin V)
- Serpine1 (serine (or cysteine) peptidase inhibitor, clade E, member 1)
- Slit3 (slit guidance ligand 3)
- Tgfb3 (transforming growth factor, beta 3)
- Tgfbr1 (transforming growth factor, beta receptor I)
- Tgfbr2 (transforming growth factor, beta receptor II)
- Thbs1 (thrombospondin 1)
- Ticam1 (TIR domain containing adaptor molecule 1)
- Timp1 (tissue inhibitor of metalloproteinase 1)
- Wnt7b (WNT family member 7B)
